Disease: dentin caries
Species: Homo sapiens
Database: Rat Genome Database disease ontology annotations
Identifier: DOID:10461
Synonyms: compound dental caries; dental caries extending into dentine
Parent terms: is a dental caries
Evidence codes: ISO sequence orthology

Genes annotated directly (2):
- CAMP (cathelicidin antimicrobial peptide): ISO PMID:29396644
- FPR2 (formyl peptide receptor 2): ISO PMID:29396644
